# positive regulation of ERAD pathway

Organism: Drosophila melanogaster
Source: Gene Ontology annotations
Aspect: biological process
Evidence codes: IBA biological aspect of ancestor; IEA electronic annotation

Any process that activates or increases the frequency, rate or extent of ERAD pathway.

Genes annotated directly (2):
- CG13605 (uncharacterized protein): involved in, IEA
- CG8405 (uncharacterized protein): involved in, IBA

Identifier: GO:1904294
Synonyms: positive regulation of endoplasmic reticulum-associated degradation; up regulation of endoplasmic reticulum-associated degradation; up regulation of ERAD pathway; up-regulation of endoplasmic reticulum-associated degradation; up-regulation of ERAD pathway; upregulation of endoplasmic reticulum-associated degradation
Parent terms: is a positive regulation of proteasomal protein catabolic process; is a regulation of ERAD pathway; is a positive regulation of response to endoplasmic reticulum stress
Regulates: positively regulates ERAD pathway
